Organism: Danio rerio
Source: Gene Ontology annotations
Aspect: biological process
Evidence codes: IEA electronic annotation

Genes annotated directly: involved in, IEA (24):
polb im:7147916 gcdhb rev1 LOC100150025 gng2 pole2 ahcy ino80 tas2r200.1 polg zgc:113265 rad51 top2b dntt dna2 hspa12b top2a cuzd1.1 pold2 rnf168 rev3l dnase2b pole

Further genes annotated to more specific terms (274):
pold3 orc1 nfic rad21a noc3l mcm8 si:ch211-141o9.10 nfixb pms1 xrcc1 dclre1a pola1 brip1 rad23b eepd1 fan1 tp53bp1 nabp2 cdt1 batf brcc3 sfr1 tmdd1 atm actr8
lig1 blm xrcc2 zgc:113263 vcp hmbox1a rnf169 nop10 parp1 tipin rfc1 tdp1 timeless cpdp mcmbp wdhd1 tdp2a smarcal1 terf2ip tet1 ube2t nudt1 nfia rad9a mad2l2
atrx rmi2 msh5 rpa1 cdc45 ascc3 pgbd5 ube2v2 polr2i tinf2 mta1 ints3 meiob polq rfc2 nfixa hpf1 eme2 fancb nhej1 etaa1b tonsl xrcc4 mlh3 zgc:173742
rnf8 helq helb hmbox1b cry-dash rad50 wrn xpc cenpx hdac10 dnase1l4.1 rad23ab fancm ercc3 pcna neurl4 msh3 swi5 ppp4cb trip13 babam1 msh4 aktip rnaseh1 inip
chd1l rad52 zgc:174696 atr swsap1 recql5 xrcc5 ddb2 nbn nme3 kat5b terf2 hormad1 fto alkbh3 rag2 terf1 prdm9 bard1 mus81 sprtn mms22l polk fam111a.1 mre11a
usp3 ercc6l2 spata22 xrcc6 wdr48b gtf2h3 kmt5b dclre1c rtel1 tet2 fanci mlh1 ssbp1 mnd1 acd mcm9 smc5 smug1 rbbp8nl nipblb usp45 pnkp gtf2h5 carm1 alkbh2
zfyve26 tex264b twnk palb2 ctc1 zgc:110269 nhp2 ep400 mei4 rad21b slx4 rmi1 rexo4 firrm park7 rad54l si:dkey-74k8.4 pms2 rnf212 neil3 tet3 wdr18 cdc7 hltf ercc6
nme5 dclre1b rbbp8 top1b ungb abraxas1 top3b nabp1a top1mt vcpip1 recql4 ttf2 ap5s1 parp2 pola2 nthl1 slx1b ppp4ca sycp1 adprs rfwd3 si:dkey-150i13.2 zgc:113436 hrob dapk2b
nipbla orc3 lig3 dtl rrm1 orc5 mutyh smarcad1b smchd1 tdp2b smarcad1a tatdn1 gcna si:dkey-29j8.3 dnase1l1 cdca5 faap24 kin stn1 uvssa recql rad54b rad17 ercc5 rif1
bod1l1 mcmdc2 rag1 shoc1 polh pif1 rhno1 dicer1 aplf topbp1 brca2 exo1 samhd1a tdg.2 nsmce1 mcm3 gins4 fancc mgmt sanbr lrrc34 exo5 apex1 top3a mbd4
fen1 si:dkey-119f1.1 iho1 prkdc pole4 uimc1 babam2 rad51d dtymk aptx gar1 zswim7 ticrr fbh1 mtmr7a mpnd supv3l1 mcm2 ogg1 faap100 tep1 primpol mpg pold4

GO term: DNA metabolic process
Any cellular metabolic process involving deoxyribonucleic acid. This is one of the two main types of nucleic acid, consisting of a long, unbranched macromolecule formed from one, or more commonly, two, strands of linked deoxyribonucleotides.
Identifier: GO:0006259
Synonyms: cellular DNA metabolism; DNA metabolism
Parent terms: is a nucleic acid metabolic process
Child terms with annotated genes: telomere maintenance (35); DNA double-strand break processing (7); formation of extrachromosomal circular DNA (1); DNA replication (78); DNA topological change (8); DNA replication initiation (9); DNA repair (204); base-excision repair, AP site formation (3); base-excision repair, gap-filling (1); nucleotide-excision repair, DNA gap filling (2); DNA damage tolerance (10); DNA catabolic process (6); DNA recombination (105); DNA integration (11); DNA strand elongation (10); mitochondrial DNA metabolic process (7); DNA replication, Okazaki fragment processing (2); meiotic DNA double-strand break formation (4); DNA strand invasion (1); DNA protection (1); DNA-templated DNA replication maintenance of fidelity (18); DNA biosynthetic process (39); DNA strand resection involved in replication fork processing (1); chromosomal 5-methylcytosine DNA demethylation pathway (3)
